Transcription factor: HOXA2 (homeobox A2)
Species: Homo sapiens
Database: ChEA3 tissue library, heart
Content: genes co-expressed with the factor in samples of this tissue

Co-expressed genes (300):
HOXC4, AC009336.19, HOXA5, HOXD4, HOXC5, HOXD9, CLEC18B, DACH2, HOXB9, BMP3, PKHD1, ARMC3, FAT2, PAX2, HOXD10, LRRIQ1, SLC12A1, SLC5A8, ELF5, CDH7, PCDH15, PTPRO, CCDC198, HNF4G, CLDN8,
FUT9, KCNJ16, C1QTNF3, RPL35AP31, TFCP2L1, FAT3, TSBP1, HOXC9, KCNJ1, HOXD3, SLC34A1, RXFP2, HOXD8, SLC13A1, SIM1, CFAP43, CASR, CLEC18A, CLDN16, NOTCH2, HOXC8, KCNJ15, SPAG17, SLC17A1, AXDND1,
NKAIN3, FBXL21P, RP11-577N1.2, DCHS2, FREM1, RPL21P109, PDZRN4, SCRG1, VAV3, TSGA10, GPC5, CHRNA1, SEMA3D, TMEM72, CHRNA7, EMX2, KCNK2, FAT1, FMN1, MYMK, PIK3C2G, OLFM3, HAO2, XKR3, SERPINB7,
BTNL2, CHRNG, HNRNPH1, RP13-644M16.5, ATP6V0A4, LCE3A, POU3F3, DPP6, POSTN, DCC, ADAMTS20, DNAH7, ATRNL1, ROBO2, ACAN, MEIS1, PAX8, CDH16, TMEM169, NTRK2, MKX, CLCN5, ADGRV1, LHFPL3, CBX5,
UGT3A1, GRIN2B, ADAMTS16, RP11-261B23.2, CUBN, COL11A1, TMPO, ZNF43, RP11-255I10.1, COL12A1, PLEKHG4, DACH1, JAG1, UGT8, RTKN2, IL20RB, CCDC14, RP5-862P8.2, EN1, GRM7, SACK1A, SULF1, HOXB3, ALX1, SPATA46,
MST1L, FRAS1, TACR3, EN2, POU3F4, SFPQ, AC005588.2, SETBP1, ELAVL4, ZNF663P, AP000866.1, SRY, HEPHL1, IL26, TBCAP2, CENPF, HMGA2, ADGRG2, LRRC4C, DYNC2H1, RPL17P19, NLGN4Y, GFRA1, PAPPA2, ARHGAP20,
PAX7, UNC5C, NPAS3, TXNP6, COMP, KCNJ9, FOXE1, FRMD1, DDX17, DNAH6, DNAH8, TAF1B, REN, ZNF300, OCA2, NDST3, AGXT2, SYTL2, USP17L2, DNAH14, ATP2B1, BHMT, KCNB2, ZNF732, USP17L11,
TGFBI, OTUD3, AGBL2, MEST, CENPE, STOX1, TGM5, TINAG, MYOD1, WNT1, TIA1, HOXC11, HNRNPR, CTTNBP2, PTPRQ, PRKDC, ASPM, ETNK1, LRP2, ARSDP1, RFX3, LRP6, ZNF726, SCIN, MMP3,
GALNT12, KIAA1210, SRSF6, NGEF, HELLS, BRIP1, SAMD15, SULT1C3, CCDC138, TENM4, WT1, PRRX2, SLC5A7, GLB1L, GPC6, N4BP2, ATF5, PHACTR2P1, HOXB6, LRRC19, SKAP2, ZNF681, ZNF334, HTR2B, ANAPC1,
ZNF207, SUV39H2, Z69890.1, CTD-2301A4.3, NRIP1, PLPPR4, AFF2, BMPR1B, CPSF6, TNC, MYOG, ZNF107, OPCML, RPL7AP65, PCDH18, ZNF492, NXF2B, NBPF10, PLCH1, XRCC5, NEBL, TOP2A, RAD51B, XRCC2, ZNF473,
FAM169A, ARID2, CRLF1, FBXO5, MTMR7, GLYAT, LEF1, AC109631.1, ITGB3BP, MNS1, H1-3, NOXRED1, RPS3AP43, ZNF730, NUP58P1, TRA2B, HOOK1, CTD-2561J22.2, IFNK, TCP11X1, ZNF678, CIT, AC004945.1, RP11-746P2.3, LAMA1,
NTRK1, GLI3, TRGV7, SDC2, ADGRA1, SCN8A, PELI2, EML4, HS3ST3B1, IMPDH1P11, RBM12, UTY, NEXMIF, DDIAS, KCNA1, AKR1B10, ZNF833P, CA10, AMER3, PIWIL2, CLXN, ZNF519, FARP1, ZGRF1, HNRNPA1P29
